# bcl11a

Organism: Homo sapiens
Source: Harmonizome dataset GeneRIF Biological Term Annotations
Set type: biological term
Association: gene-biological term associations from literature-supported statements describing functions of genes
Measurement: association by literature curation

B-cell CLL/lymphoma 11A (zinc finger protein). This gene encodes a C2H2 type zinc-finger protein by its similarity to the mouse Bcl11a/Evi9 protein. The corresponding mouse gene is a common site of retroviral integration in myeloid leukemia, and may function as a leukemia disease gene, in part, through its interaction with BCL6. During hematopoietic cell differentiation, this gene is down-regulated. It is possibly involved in lymphoma pathogenesis since translocations associated with B-cell malignancies also deregulates its expression. Multiple transcript variants encoding several different isoforms have been found for this gene. [provided by RefSeq, Jul 2008] (NCBI Entrez Gene Database, 53335)

Genes (23):
HBE1, KLF1, NFYA, BCL11A, NR2E1, HBA1, JAZF1, IGH, MYB, MYBBP1A, NR2F6, NR2F2, MYCN, HBS1L, REL, HBG1, NR2F1, SIRT1, SOX6, HBG2, NR2E3, MIR30A, NF1
